WAY-616223
Homo sapiens, Probes & Drugs

Targets (16):
- ALDH1A1 (aldehyde dehydrogenase 1 family member A1): biochemical pActivity 4.45
- ALPG (alkaline phosphatase, germ cell): biochemical pActivity 4.69
- AMPC: biochemical pActivity 4.6
- FBXO3 (F-box protein 3): biochemical pActivity 4.45
- HPGD (15-hydroxyprostaglandin dehydrogenase): biochemical pActivity 4.6
- KDM4E (lysine demethylase 4E): biochemical pActivity 5.0
- LMNA (lamin A/C): biochemical pActivity 4.5
- MAPT (microtubule associated protein tau): biochemical pActivity 4.82
- NFKB1 (nuclear factor kappa B subunit 1): biochemical pActivity 5.12
- NFKB2 (nuclear factor kappa B subunit 2): biochemical pActivity 5.12
- NPSR1 (neuropeptide S receptor 1): biochemical pActivity 4.9
- POLB (DNA polymerase beta): biochemical pActivity 4.4
- RECQL (RecQ like helicase): biochemical pActivity 4.55
- RELA (RELA proto-oncogene, NF-kB subunit): biochemical pActivity 5.12
- RORC (RAR related orphan receptor C): biochemical pActivity 4.85
- TGR: biochemical pActivity 4.45
